Set: increased adrenocorticotropin level
Species: Mus musculus (genes given as human orthologs)
Database: Harmonizome dataset MPO Gene-Phenotype Associations
Description: increased concentration of adrenocorticotropic hormone (Mammalian Phenotype Ontology, MP_0005129)
Link: http://www.informatics.jax.org/searches/Phat.cgi?id=MP:0005129
Set type: phenotype
Association: gene-phenotype associations from phenotyping studies of knockout mice
Measurement: association by various assays depending on phenotype

Genes (19):
- ACD (ACD shelterin complex subunit and telomerase recruitment factor)
- AGTR2 (angiotensin II receptor type 2)
- ANXA1 (annexin A1)
- CNR1 (cannabinoid receptor 1)
- CORT (cortistatin)
- CYP11A1 (cytochrome P450 family 11 subfamily A member 1)
- CYP11B2 (cytochrome P450 family 11 subfamily B member 2)
- DRD2 (dopamine receptor D2)
- GRID2 (glutamate ionotropic receptor delta type subunit 2)
- LEP (leptin)
- MC2R (melanocortin 2 receptor)
- NR3C1 (nuclear receptor subfamily 3 group C member 1)
- NTRK2 (neurotrophic receptor tyrosine kinase 2)
- SCG5 (secretogranin V)
- SERPINA6 (serpin family A member 6)
- SSTR2 (somatostatin receptor 2)
- STAR (steroidogenic acute regulatory protein)
- TLR2 (toll like receptor 2)
- UCN2 (urocortin 2)
